Organism: Homo sapiens
Source: Rat Genome Database Pathway Ontology annotations
Evidence codes: EXP inferred from experiment

Genes annotated directly (1):
- ACE (angiotensin I converting enzyme): EXP from SMPDB

Pathway: moexipril pharmacokinetics pathway
The pathway of processing - absorption, distribution, metabolism or elimination - of moexipril, an ACE inhibitor. Genetic variations can result in changes in the availability of the drug.
Identifier: PW:0002164
Parent terms: is a ACE inhibitor pharmacokinetics pathway; is a moexipril drug pathway
